Relations of Homo sapiens OR10G2 in curated interaction databases, through Pathway Commons

OR10G2 interacts with ATP12A (BioGRID) [PMID 33961781].